PMC8200445-JCSM-12-629-s002.xlsx-RET Vs disuse-Unnamed 19 RET
Homo sapiens, Enrichr library Rummagene kinases

Study: PMC8200445
Set type: gene sets mined from supplementary tables of open-access papers
Resource: https://rummagene.com/

Genes (14):
CALM1, CBFB, DLG5, DMD, MAPK1, PCM1, PPM1A, PRKCI, RANBP2, SCARB2, SKP1, SPAG9, SYNCRIP, ZBTB20
